Organism: Mus musculus
Source: miEAA, miRTarBase mature

microRNAs (8):
mmu-miR-17-5p, mmu-miR-532-3p, mmu-miR-155-5p, mmu-miR-362-5p, mmu-miR-3971, mmu-miR-129-5p, mmu-miR-425-5p, mmu-miR-670-5p

microRNA set: Ptprj
